Tuberculosis, extrapulmonary
Homo sapiens, Enrichr library DisGeNET

Set type: genes associated with a disease
Resource: https://www.disgenet.org

Genes (21):
- CTSW (cathepsin W)
- HAMP (hepcidin antimicrobial peptide)
- SLC11A1 (solute carrier family 11 member 1)
- LTA4H (leukotriene A4 hydrolase)
- BCAR1 (BCAR1 scaffold protein, Cas family member)
- P2RX7 (purinergic receptor P2X 7)
- TNF (tumor necrosis factor)
- RNF34 (ring finger protein 34)
- MBL2 (mannose binding lectin 2)
- IL4 (interleukin 4)
- SP110 (SP110 nuclear body protein)
- MT1JP (metallothionein 1J, pseudogene)
- CTNND1 (catenin delta 1)
- FOXP3 (forkhead box P3)
- FOXO3 (forkhead box O3)
- TRC-GCA24-1 (tRNA-Cys (GCA) 24-1)
- CSE1L (chromosome segregation 1 like)
- NCAPG2 (non-SMC condensin II complex subunit G2)
- IL10 (interleukin 10)
- CD27 (CD27 molecule)
- RHOF (ras homolog family member F, filopodia associated)
